Polycystic Ovary Syndrome
Homo sapiens, Enrichr library DisGeNET

Set type: genes associated with a disease
Resource: https://www.disgenet.org

Genes (525):
ABCB6, ACAN, ACE, ACTB, ACVR1, ACVR2A, ADAMTS1, ADAMTS7, ADARB1, ADGRD2, ADIPOQ, ADIPOR1, ADIPOR2, ADRA1A, ADRA1B, ADRA1D, ADRA2B, ADRB2, ADRB3, AGPAT2, AGT, AGTR1, AGTR2, AKR1C1, AKR1C2,
AKR1C3, AKT1, AKT2, ALB, ALDH1A3, AMH, AMHR2, ANLN, ANTXR2, ANXA5, AOPEP, APOA1, APOB, APOE, APRT, AQP7, AQP8, AQP9, AR, AREG, ARHGAP23, ARHGAP30, ARHGEF7, ARID1B, ARID4B,
ASPM, ATF1, ATM, ATN1, AZGP1, BAX, BBOF1, BCL11A, BCL2, BLOC1S3, BMP15, BMP4, BMP6, BMPR1A, BMPR2, BRD2, BSCL2, C1QTNF3, C3, CAMK2D, CAPN10, CAPN5, CARMIL3, CAV1, CBFA2T2,
CBX2, CCK, CCL2, CCL3, CCN1, CCNB1, CCND2, CCNE2, CD36, CD44, CD59, CD68, CDC6, CDH15, CDK2, CDKAL1, CDKN1A, CEP55, CFTR, CGA, CGB3, CGB5, CGB8, CHST3, CIDEC,
CIMAP1B, CIMT, CKS2, CLDN4, CMTR2, CNTROB, COMT, CPB2, CRISP2, CRP, CXCL8, CYC1, CYP11A1, CYP11B1, CYP17A1, CYP19A1, CYP1A1, CYP1B1, CYP21A2, CYP2B6, CYP3A7, DACT3, DCBLD2, DDX54, DENND1A,
DHCR7, DHH, DKK1, DLG4, DMAP1, DMD, DMRT1, DNAJB1, DPP4, DRD3, DUX4L5, EDN2, EGF, EGFR, ELAVL3, EMSY, ENPP1, EPHX1, ERBB3, ERBB4, ERRFI1, ESR1, ESR2, F2, F5,
FABP1, FABP4, FADS1, FADS2, FAT1, FBN3, FBXO44, FCGR1A, FCGR1CP, FEM1A, FEM1B, FEM1C, FGF18, FGF19, FGFR4, FKBP4, FLAD1, FLT4, FMR1, FOS, FOXO1, FOXP3, FSHB, FSHR, FST,
FTMT, FTO, FUT7, G6PC1, GAB1, GATA4, GATA6, GC, GCG, GDF9, GH1, GHRL, GLP1R, GNAQ, GNAS, GNRHR, GP1BB, GPR83, GPT, GREB1, GRN, GSK3B, GSTM1, GSTT1, H6PD,
HACD1, HAMP, HDAC3, HELLS, HHEX, HLA-A, HLA-DRB1, HMGA2, HMGCR, HMMR, HNF1A, HOOK3, HOXA10, HSD11B1, HSD11B2, HSD17B1, HSD17B13, HSD17B2, HSD17B6, HSD17B7, HSD3B1, HSD3B2, HSPA1A, HSPB1, HSPB2,
HSPB3, HTC2, IARS1, ICAM1, IDE, IGF1, IGF2, IGFBP1, IGFBP2, IGFBP4, IGFBP6, IGHG1, IL10, IL1A, IL1B, IL1R1, IL1RN, IL34, IL6, INHA, INHBA, INHBB, INHBE, INS, INSR,
IQCC, IRS1, IRS2, ISYNA1, ITGAX, ITLN1, JSRP1, KCNJ11, KHDRBS3, KICS2, KITLG, KLK3, KRR1, KRT3, LARP4, LCN2, LEP, LEPR, LHB, LHCGR, LIF, LIFR, LINC00475, LIPE, LMNA,
LOX, LPCAT2, LPIN1, LPP, LRATD1, LRP5, LSM5, LTK, MAD2L1, MALAT1, MANEA, MAP3K1, MAP3K4, MAPK3, MAPK7, MAPK8IP3, MAPRE3, MC4R, MCM2, MCM7, MEF2A, MELTF, MGAT5B, MIF, MIR106B,
MIR132, MIR155, MIR21, MIR223, MIR25, MIR27A, MIR30C1, MIR30C2, MIR383, MIR483, MIR486-1, MIR93, MMP1, MMP2, MMP26, MMP9, MMRN1, MORN1, MT1L, MTHFR, MTNR1B, MUC1, MUC5AC, MUSK, MYBL1,
NAMPT, NANOS3, NCOA3, NCOA4, NCOR1, NFIC, NGF, NGFR, NHS, NMNAT3, NOC2L, NOP53, NOS3, NPB, NPPB, NR0B1, NR3C1, NR4A1, NR5A1, NRG1, PAEP, PAFAH1B1, PAPPA, PAPSS2, PBK,
PCNA, PCOS1, PCSK9, PDE3B, PDE8A, PDLIM4, PEA15, PGR, PGR-AS1, PIK3R1, PIK3R2, PLA2G7, PLAT, PLAUR, PLEKHG5, PLG, PLIN1, PLXNA2, PNPLA2, POMC, PON1, POR, PPARD, PPARG, PPARGC1A,
PPARGC1B, PPP1R12C, PPP1R13B, PPP1R3A, PRDX1, PRDX4, PRH2, PRKAA2, PRKAG3, PRKAR2B, PRKD2, PRL, PROK1, PRSS55, PTAFR, PTCRA, PTEN, PTGER3, PTH, PTPA, PWWP2B, RAB2A, RACGAP1, RAD50, RAD54B,
RAPSN, RARRES2, RASL10B, RBM45, RBP4, RETN, REXO1, RHPN1, RNU1-1, RNU1-4, ROS1, RP2, RPL36A, RPL37A, RRM2, RUNX3, S100A7A, S100P, SAP30L, SCD, SCNN1A, SCT, SERPINA12, SERPINB2, SERPINC1,
SERPINE1, SET, SETD2, SFTPC, SGTA, SHBG, SLC22A1, SLC2A1, SLC2A4, SLC2A4RG, SLC30A8, SLC33A1, SLC35G1, SLC5A11, SLC5A3, SLPI, SMAD1, SOCS3, SORBS1, SOX15, SOX3, SOX9, SPARC, SPATA21, SPP1,
SPTBN4, SPZ1, SRD5A1, SRD5A2, SREBF1, SRF, SRSF10, SRY, STAR, STAT3, STK11, STON1-GTF2A1L, STS, STUB1, SULT1E1, SULT2A1, SUOX, SVEP1, TAB1, TAB2, TBC1D4, TBX1, TCF15, TCF7L2, TEAD2,
TFAM, TFRC, TGFB1, TGFB2, TH, THADA, THAP3, THBS1, TIMP1, TIMP3, TIMP4, TLR2, TLR4, TM4SF4, TMEFF2, TMEM151A, TMEM151B, TMEM18, TMF1, TNF, TNFAIP3, TNFRSF1B, TNFRSF8, TNFSF10, TNPO2,
TNRC6B, TONSL, TOP1, TOP2A, TOX3, TRPV6, TTK, TTLL9, UBE2H, UCP2, USP34, VCAM1, VCAN, VDR, VEGFA, VIM, WFS1, WNT5A, WT1, YAP1, YWHAZ, ZMYM5, ZNF205, ZNF430, ZSWIM9
